Organism: Rattus norvegicus
Source: miEAA, GO Annotations indirect mature

microRNAs (1):
rno-miR-152-3p

microRNA set: autophagy of nucleus (GO:0044804)
